Gene list: Sleeplessness
Species: Homo sapiens
Database: Harmonizome dataset DisGeNET Gene-Phenotype Associations
Link: https://www.disgenet.org/browser/0/1/0/C0917801
Set type: phenotype
Association: gene-phenotype associations curated from genetic association studies
Measurement: genetic association by data aggregation from genome-wide association and other genetic association studies

Genes (161):
TUBB3, BDNF, SMCP, TST, JAG1, CYP3A4, CPOX, PIGR, TBL2, ELK3, ARSI, ABCB6, DRD2, SLC25A13, UBE2Z, CHDH, ERCC2, CLCNKB, TP63, ACTG1, GSC, ELN, HTR2A, MARCHF11, GAL,
NDUFS4, CCL11, ROM1, LRRK2, MXD1, CD200R1, CLOCK, MAP3K10, FREM3, SLC17A5, PSG5, PER3, GAD1, GTF2H5, RFC2, SLC6A4, TPPP, TMED9, SIN3A, TIMELESS, EBPL, VPS13C, ADORA2A, ZNF365, MEIS1,
PAX6, AMT, PLEKHM2, CYP2C9, MOCOS, TPO, PAEP, FLNA, OPRK1, MTNR1A, IL1B, HMBS, GTF2I, CRP, CTCF, MADD, IL6, HCRTR1, PRLHR, CYP19A1, STAC, PPARGC1A, PCSK9, CLIP2, LIMK1,
DDAH2, ACOT7, LMX1B, CPAP, GSK3B, LCN2, SDHD, OAT, AR, SLC12A3, SERPINA3, MPST, NDUFS7, POTEM, QARS1, PAX8, PDC, STAR, IGSF6, USE1, PPP2R3C, SEMA4D, HLA-DQB1, HCRTR2, PODXL,
POMC, BAZ1B, WASF1, GTF2IRD1, GSR, IARS1, CDK5R1, ACTBL2, OCLN, MTNR1B, ADRA2A, ACHE, PRKN, ZC4H2, PKD2L1, CYP2B6, TNF, BMAL1, ALB, LEPR, AHR, STS, CASP9, SNCA, MET,
CRY1, PYCARD, UTS2, REM1, PARK7, MSTO1, DNAJC6, PINK1, UCHL1, MAP6, ACTG2, PER2, OPN1SW, VIP, NAGS, DCTN1, PRL, HTRA2, AMPD1, FHL5, FARS2, PPARGC1B, MEN1, SIAE, TPH1,
PSMD9, PRNP, DDAH1, ADIPOQ, HCRT, HLA-DRB1, FLT4, GABRB3, FBXO3, OPRM1, UNC80
